Disease: autosomal dominant nonsyndromic deafness 23
Species: Homo sapiens
Database: Alliance of Genome Resources disease annotations
Description: An autosomal dominant nonsyndromic deafness that is characterized by prelingual onset with high frequency progressive hearing loss and has material basis in mutation in the SIX1 gene on chromosome 14q23.
Identifier: DOID:0110553
Synonyms: autosomal dominant deafness 23; AUTOSOMAL DOMINANT NONSYNDROMIC HEARING LOSS 23; deafness, autosomal dominant nonsyndromic sensorineural 23; DFNA23
Parent terms: is a autosomal dominant nonsyndromic deafness
Evidence codes: IAGP association of genotype and phenotype

Associated genes (1):
- SIX1 (SIX homeobox 1): implicated, IAGP
